congenital nongoitrous hypothyroidism 7
Xenopus laevis, Alliance of Genome Resources disease annotations

A congenital hypothyroidism characterized by normal-to-low T4 and normal-to-high thyrotropin levels, with reduced or absent pituitary responsiveness to thyrotropin-releasing hormone that has material basis in homozygous or compound heterozygous mutation in the TRHR gene on chromosome 8q23.1.

Identifier: DOID:0111836
Synonyms: central hypothyroidism due to TRH receptor deficiency; CHNG7; generalized thyrotropin-releasing hormone resistance; resistance to thyrotropin-releasing hormone syndrome; TRH resistance syndrome; TRHR-RELATED CONDITION
Parent terms: is a autosomal recessive disease; is a Congenital Nongoitrous Hypothyroidism
Evidence codes: IEA electronic annotation

Associated genes (2):
- trhr.S (thyrotropin releasing hormone receptor S homeolog): implicated via orthology, IEA based on TRHR (Hsa)
- trhr.L (thyrotropin releasing hormone receptor L homeolog): implicated via orthology, IEA based on TRHR (Hsa)
